Curated Gene Ontology annotations of one organism
Evidence codes: EXP inferred from experiment; IEP expression pattern

cell outer membrane (cellular component, GO:0009279)
- fatA (Ferric-anguibactin receptor FatA): located in, EXP PMID:3968037

plasma membrane (cellular component, GO:0005886)
- fatB (Ferric-anguibactin-binding protein FatB): located in, EXP PMID:21304833

negative regulation of DNA-templated transcription (biological process, GO:0045892)
- fur (Ferric uptake regulation protein): involved in, IEP PMID:16515846

Organism: Vibrio anguillarum 775
